Organism: Sus scrofa
Source: Gene Ontology annotations
Aspect: biological process
Evidence codes: IBA biological aspect of ancestor; IEA electronic annotation; ISS sequence or structural similarity

Genes annotated directly (3):
- MET (MET proto-oncogene, receptor tyrosine kinase): involved in, ISS; IEA
- FGF10 (fibroblast growth factor 10): involved in, IBA; IEA
- VEGFA (vascular endothelial growth factor A): involved in, IEA; ISS

Genes annotated directly: involved in, IEA (25):
- LOC110257049 (beta-defensin 130B-like)
- SPAG11 (sperm associated antigen 11)
- VEGFC (vascular endothelial growth factor C)
- COLEC10 (collectin subfamily member 10)
- PDGFB (platelet derived growth factor subunit B)
- CCL16 (C-C motif chemokine ligand 16)
- VEGFB (vascular endothelial growth factor B)
- VEGFD (vascular endothelial growth factor D)
- FGF7 (fibroblast growth factor 7)
- MIF (macrophage migration inhibitory factor)
- HGF (hepatocyte growth factor)
- PGF (placental growth factor)
- PLXNB3 (plexin B3)
- CCL3L1 (chemokine (C-C motif) ligand 3-like 1)
- HMGB2 (high mobility group box 2)
- ALKBH1 (alkB homolog 1, histone H2A dioxygenase)
- PTPRJ (protein tyrosine phosphatase receptor type J)
- CCL2 (chemokine (C-C motif) ligand 2)
- S100A4 (S100 calcium binding protein A4)
- DEFB4A (defensin, beta 1)
- LOC110257188
- SCRIB (scribble planar cell polarity protein)
- SCG2 (secretogranin II)
- NRP1 (neuropilin 1)
- CORO1A (coronin 1A)

Further genes annotated to more specific terms (1):
- WNT5A (Wnt family member 5A)

GO term: positive chemotaxis
The directed movement of a motile cell or organism towards a higher concentration of a chemical.
Identifier: GO:0050918
Synonyms: chemoattraction
Parent terms: is a chemotaxis
Child terms with annotated genes: chemoattraction of axon (1)
